# i antigen and I antigen biosynthesis

Organism: Homo sapiens
Source: Biocyc, Enrichment Map gene sets

Genes (6):
- B3GNT2 (UDP-GlcNAc:betaGal beta-1,3-N-acetylglucosaminyltransferase 2)
- B4GALT1 (beta-1,4-galactosyltransferase 1)
- B4GALT2 (beta-1,4-galactosyltransferase 2)
- B4GALT3 (beta-1,4-galactosyltransferase 3)
- GCNT2 (glucosaminyl (N-acetyl) transferase 2 (I blood group))
- GCNT3 (glucosaminyl (N-acetyl) transferase 3, mucin type)

Identifier: PWY-7837
